# Sinusoidal cell, Liver

Organism: Mus musculus
Source: CellMarker 2.0
Tissue: Liver
Condition: normal

Marker genes (2):
- Eng (endoglin): reported as CD105; experiment (PMID 32145072)
- Adgre1 (adhesion G protein-coupled receptor E1): reported as F4/80; experiment (PMID 32145072)

Papers: Transcriptional Dynamics of Hepatic Sinusoid-Associated Cells After Liver Injury. Hepatology (Baltimore, Md.) 2020 (PMID 32145072)
